LINC02861
Homo sapiens, Enrichr library lncHUB lncRNA Co-Expression

Set type: genes whose expression correlates most with the named gene across public RNA-seq samples
Resource: https://amp.pharm.mssm.edu/lnchub/

Genes (100):
- SNX18 (sorting nexin 18)
- TMEM243 (transmembrane protein 243)
- ADGRD1 (adhesion G protein-coupled receptor D1)
- TRMT9B (tRNA methyltransferase 9B (putative))
- HOPX (HOP homeobox)
- CDON (cell adhesion associated, oncogene regulated)
- TXNDC15 (thioredoxin domain containing 15)
- VSTM4 (V-set and transmembrane domain containing 4)
- SDC2 (syndecan 2)
- EFEMP2 (EGF-like fibulin extracellular matrix protein 2)
- TSHR (thyroid stimulating hormone receptor)
- PDGFRL (platelet derived growth factor receptor like)
- PDE8B (phosphodiesterase 8B)
- ARHGAP20 (Rho GTPase activating protein 20)
- RILPL2 (Rab interacting lysosomal protein like 2)
- HEG1 (heart development protein with EGF like domains 1)
- GAL3ST3 (galactose-3-O-sulfotransferase 3)
- STX12 (syntaxin 12)
- C16orf46 (chromosome 16 open reading frame 46)
- GALNT18 (polypeptide N-acetylgalactosaminyltransferase 18)
- NPNT (nephronectin)
- LRRC2 (leucine rich repeat containing 2)
- CITED2 (Cbp/p300 interacting transactivator with ED-rich tail 2)
- NID2 (nidogen 2)
- SHE (Src homology 2 domain containing E)
- CYRIA (CYFIP related Rac1 interactor A)
- DRC11 (dynein regulatory complex subunit 11)
- LIPG (lipase G, endothelial type)
- TSPAN4 (tetraspanin 4)
- MXRA7 (matrix remodeling associated 7)
- APLP2 (amyloid beta precursor like protein 2)
- PAX8 (paired box 8)
- PEF1 (penta-EF-hand domain containing 1)
- TPMT (thiopurine S-methyltransferase)
- NKX2-1 (NK2 homeobox 1)
- HIRA (histone cell cycle regulator)
- LMO3 (LIM domain only 3)
- C16orf89 (chromosome 16 open reading frame 89)
- RBMS3 (RNA binding motif single stranded interacting protein 3)
- TMED4 (transmembrane p24 trafficking protein 4)
- MPPE1 (metallophosphoesterase 1)
- DIO2 (iodothyronine deiodinase 2)
- ZNF804B (zinc finger protein 804B)
- CPQ (carboxypeptidase Q)
- ST6GAL2 (ST6 beta-galactoside alpha-2,6-sialyltransferase 2)
- TXNL1 (thioredoxin like 1)
- GPX3 (glutathione peroxidase 3)
- SORBS2 (sorbin and SH3 domain containing 2)
- IFTAP (intraflagellar transport associated protein)
- INPP5J (inositol polyphosphate-5-phosphatase J)
- CLIC2 (CLIC family member 2)
- GNA14 (G protein subunit alpha 14)
- PBXIP1 (PBX homeobox interacting protein 1)
- KCNAB1 (potassium voltage-gated channel subfamily A regulatory beta subunit 1)
- SNX2 (sorting nexin 2)
- TG (thyroglobulin)
- ADIG (adipogenin)
- DMRT3 (doublesex and mab-3 related transcription factor 3)
- RBM43 (RNA binding motif protein 43)
- TMEM233 (transmembrane protein 233)
- SLC4A5 (solute carrier family 4 member 5)
- WBP1L (WW domain binding protein 1 like)
- CCDC28A (coiled-coil domain containing 28A)
- GMPR2 (guanosine monophosphate reductase 2)
- CLN5 (CLN5 lysosomal BMP synthase)
- HHEX (hematopoietically expressed homeobox)
- KCNJ15 (potassium inwardly rectifying channel subfamily J member 15)
- ADCY9 (adenylate cyclase 9)
- TMEM50B (transmembrane protein 50B)
- GINM1 (glycosylated integral membrane protein 1)
- EIF2B2 (eukaryotic translation initiation factor 2B subunit beta)
- RSPH6A (radial spoke head 6 homolog A)
- MBIP (MAP3K12 binding inhibitory protein 1)
- IYD (iodotyrosine deiodinase)
- ZNF438 (zinc finger protein 438)
- TMT1A (thiol methyltransferase 1A)
- SNTA1 (syntrophin alpha 1)
- SFTA3 (surfactant associated 3)
- ESAM (endothelial cell adhesion molecule)
- GOLGA8S (golgin A8 family member S)
- CAVIN2 (caveolae associated protein 2)
- PLPP3 (phospholipid phosphatase 3)
- B3GNT9 (UDP-GlcNAc:betaGal beta-1,3-N-acetylglucosaminyltransferase 9)
- ENTREP1 (endosomal transmembrane epsin interactor 1)
- ZMAT4 (zinc finger matrin-type 4)
- SLC26A7 (solute carrier family 26 member 7)
- GGA2 (golgi associated, gamma adaptin ear containing, ARF binding protein 2)
- C1QTNF2 (C1q and TNF related 2)
- SYTL3 (synaptotagmin like 3)
- FBLN7 (fibulin 7)
- KHDRBS2 (KH RNA binding domain containing, signal transduction associated 2)
- BBS12 (Bardet-Biedl syndrome 12)
- LPCAT2 (lysophosphatidylcholine acyltransferase 2)
- FOXE1 (forkhead box E1)
- TPO (thyroid peroxidase)
- IPCEF1 (interaction protein for cytohesin exchange factors 1)
- SLC26A4 (solute carrier family 26 member 4)
- WDR41 (WD repeat domain 41)
- MTCH1 (mitochondrial carrier 1)
- OTOS (otospiralin)
